PMC4084821 F3
Homo sapiens, Enrichr library PFOCR Pathways 2023

Study: PMC4084821
Set type: genes read from a pathway figure of a published paper
Resource: https://pfocr.wikipathways.org/

Genes (19):
- CYP3A16
- CYP3A11
- CES1 (carboxylesterase 1)
- ABCC2 (ATP binding cassette subfamily C member 2)
- ABCG2 (ATP binding cassette subfamily G member 2 (JR blood group))
- ABCB1A
- CYP3A4 (cytochrome P450 family 3 subfamily A member 4)
- BCHE (butyrylcholinesterase)
- ABCC1 (ATP binding cassette subfamily C member 1 (ABCC1 blood group))
- CES2H
- SLCO1B1 (solute carrier organic anion transporter family member 1B1)
- CYP3A41B
- CYP3A5 (cytochrome P450 family 3 subfamily A member 5)
- CYP3A44
- CES2 (carboxylesterase 2)
- CES1D
- CYP3A41A
- APC (APC regulator of Wnt signaling pathway)
- ABCB1 (ATP binding cassette subfamily B member 1)
